Organism: Schizosaccharomyces pombe
Source: PomBase single-locus phenotype annotations

Genes whose perturbation gives this phenotype (1):
- nup211 (nucleoporin nup211): nup211delta (deletion, microscopy) PMID:15116432

Phenotype: inviable after spore germination, multiple cell divisions, small cell with abnormal septum morphology
A phenotype in which a spore germinates to produce an inviable cell that is smaller than normal, has a septum with abnormal size, shape, or structure, and that undergoes two or more rounds of cell division, and then dies.
Identifier: FYPO:0004120
Synonyms: inviable after spore germination, multiple cell divisions, small cell with abnormal septum formation; inviable following spore germination, multiple cell divisions, small cell with abnormal septum morphology; inviable germinated spore, multiple cell divisions, small cell with abnormal septum morphology; lethal after spore germination, multiple cell divisions, small cell with abnormal septum morphology
Parent terms: is a inviable after spore germination, multiple cell divisions, elongated cell
